Organism: Sus scrofa
Source: Gene Ontology annotations
Aspect: biological process
Evidence codes: IEA electronic annotation

Genes annotated directly (1):
- HOGA1 (4-hydroxy-2-oxoglutarate aldolase 1): involved in, IEA

GO term: oxalate metabolic process
The chemical reactions and pathways involving oxalate, the organic acid ethanedioate.
Identifier: GO:0033609
Synonyms: ethanedioate metabolic process; ethanedioic acid metabolic process; oxalate metabolism; oxalic acid metabolic process
Parent terms: is a dicarboxylic acid metabolic process
